Organism: Canis lupus familiaris
Source: Gene Ontology annotations
Aspect: biological process
Evidence codes: IEA electronic annotation

Genes annotated directly (1):
- KCNK18 (potassium two pore domain channel subfamily K member 18): involved in, IEA

GO term: regulation of CD4-positive, CD25-positive, alpha-beta regulatory T cell differentiation
Any process that modulates the frequency, rate or extent of differentiation of CD4-positive, CD25-positive, alpha-beta regulatory T cells.
Identifier: GO:0032829
Synonyms: regulation of CD4-positive, CD25-positive, alpha-beta regulatory T lymphocyte differentiation; regulation of CD4-positive, CD25-positive, alpha-beta regulatory T-cell differentiation; regulation of CD4-positive, CD25-positive, alpha-beta regulatory T-lymphocyte differentiation
Parent terms: is a regulation of CD4-positive, alpha-beta T cell differentiation; is a regulation of regulatory T cell differentiation
Regulates: regulates CD4-positive, CD25-positive, alpha-beta regulatory T cell differentiation
